LUC7L (Homo sapiens): relations recorded in MSigDB transcription factor motif sets

LUC7L has its expression controlled by AR; BACH1; BACH2; CBFA2T2; CBFA2T3; CDX2; CEBPA; DBP; ETS1; FOXA1; FOXJ1; FOXJ2; GTF2A1; GTF2A2; JUN; LEF1; MAZ; MECOM; MEF2A; MYOD1; NR3C1; PAX2; PAX4; PITX2; REPIN1.
LUC7L has its expression controlled by RUNX1; SPI1; STAT6; TBP; TCF3.